Organism: Homo sapiens
Source: MSigDB 2026.2.Hs, GO biological process

Members (7):
CCL5, CD3E, PIEZO1, PODXL, SKAP1, PTK2, CXCL13

Set: GOBP_POSITIVE_REGULATION_OF_CELL_CELL_ADHESION_MEDIATED_BY_INTEGRIN
positive regulation of cell-cell adhesion mediated by integrin
Exact source: GO:0033634
